# BENZOTHIAZOLE

Organism: Homo sapiens
Source: DSigDB
Evidence: PubChem bioassay activity

Targets (1):
- AHR (aryl hydrocarbon receptor): Potency 19.3312 uM; AhR Potency (uM) 24.3365 uM
